Organism: Homo sapiens
Source: Enrichr library Rummagene kinases
Set type: gene sets mined from supplementary tables of open-access papers
Resource: https://rummagene.com/

Genes (36):
ABCA8, AKTIP, ALKAL2, ANTXR2, APPL2, ARHGAP26, ATAD2, C6, EPB41L4B, FKBP5, FNDC3B, FOXO3, HBA1, HBA2, HBB, HBD, HEG1, KLHL36, LDLRAD4, MADD, MBOAT2, PAFAH2, PAQR3, PDCD4, PDZD2,
PLA2G5, PLCE1, RAB11FIP1, RHOBTB1, SLC7A8, STAT4, URB1, USP53, YWHAG, ZNF106, ZNF189

Gene list: PMC9528698-NIHMS1835045-supplement-Supp Table 11 6.xlsx-TTN control-Gene TTN
Study: PMC9528698
